Set: response to UV (GO:0009411)
Species: Caenorhabditis elegans
Database: WormEnrichr library GO Biological Process AutoRIF Predicted zscore
Set type: genes predicted for the term from their co-expression with genes already linked to it

Genes (200):
xpo-1, glp-1, mcd-1, meg-2, Y54G2A.12, gld-3, mex-1, fbxa-206, tcab-1, dsb-2, trcs-2, fem-3, snpc-1.2, F19B10.5, K09E3.7, mff-2, ani-1, mip-2, npp-7, Y73B3A.1, rcor-1, Y59A8B.12, Y48G1C.8, Y43E12A.3, F23D12.2,
ZK524.4, T09B9.1, F33E11.3, cmt-1, unc-71, Y52E8A.2, tdpt-1, bath-2, hat-1, zwl-1, zyg-11, chin-1, dut-1, lin-54, jmjd-2, cdc-25.1, icp-1, ent-5, C01G5.5, C50B6.3, cfp-1, orc-4, pid-3, ztf-8, gpd-4,
fbxa-170, picc-1, T19H12.2, cyb-2.1, K03B4.2, lex-1, rad-51, memi-1, Y14H12B.2, meg-1, ubr-5, era-1, W03C9.2, hmg-20, F14H3.4, apx-1, F26A1.1, cyk-4, npp-8, daf-18, C08F8.3, F31F6.3, spn-4, dscc-1, F42A9.8,
athp-2, rif-1.1, T28D9.4, ztf-20, pqn-59, R05H10.3, nse-1, mrg-1, ergo-1, athp-1, mes-1, Y48B6A.10, pole-1, usip-1, H04D03.2, ced-9, isw-1, skr-17, ppm-1.D, npp-10, psf-3, nasp-2, gras-1, oops-1, pie-1,
nyn-2, supr-1, mcm-7, mex-6, dmd-9, plk-1, nemp-1, ztf-1, cpb-3, efl-1, tag-266, tbp-1, ssup-72, F54D10.5, meg-4, sinh-1, C27C12.3, wee-1.3, hsr-9, fem-2, suds-3, sumv-1, C48B4.7, Y62F5A.12, mbtr-1,
F41G3.6, vamp-7, mdt-8, nmat-2, H31G24.3, mcm-3, act-2, sup-17, npp-3, F14D7.2, mcm-2, rnp-8, W06B4.1, memi-2, hop-1, gfl-1, Y119C1A.1, pos-1, sas-1, ooc-3, eelo-1, wdr-5.3, F26G5.1, spat-1, ced-2,
ZC53.1, kin-4, mre-11, Y11D7A.7, C49F5.6, phf-10, mes-4, tsen-54, gpd-1, H14E04.2, F48A11.4, zif-1, mex-5, pph-4.2, nos-1, tbx-36, ari-1.4, puf-6, rga-3, mei-1, sun-1, ifet-1, haps-1, F14H3.5, ucp-4,
lem-4, F31B9.3, pig-1, gsox-1, bath-30, dcap-2, Y50D4C.6, swah-1, mina-1, fsn-1, inx-22, W02D7.5, C50E3.5, C50F2.2, sip-1, samp-1, W06D11.1, lag-1, sur-2, tim-1, C16C8.12, mcm-10, ekl-5, rict-1, W02D9.4
